microRNA set: P04385 Histamine H1 receptor mediated signaling pathway
Species: Rattus norvegicus
Database: miEAA, miRWalk Pathways mature

microRNAs (1):
- rno-miR-290
